chr7
Homo sapiens, Enrichr library Chromosome Location hg19

Set type: genes lying in a chromosome band
Resource: http://hgdownload.cse.ucsc.edu/downloads.html

Genes (1294):
ANKIB1, HYAL4, OR2A1, DKFZP586I1420, SNX8, PODXL, TMEM243, LRGUK, LSMEM1, COPS6, ZNF777, CALD1, GARIN1A, SSC4D, EIF3IP1, COL28A1, PMS2P2, RFC2, UPK3B, LINC00997, LOC100130673, POU6F2-AS2, SNORA22, GALNT11, GTF2IRD2B,
RAC1, MIR4658, KIAA1549, CTAGE15, DTX2P1-UPK3BP1-PMS2P11, VPS37D, HOXA5, FAM20C, TMEM130, LOC101929998, EEPD1, CNPY1, SPDYE14, STAG3L5P, URGCP, SPDYE1, MIR25, LOC105375504, TMUB1, SNORA14A, KCNH2, RALA, FEZF1, LOC105375166, NXPH1,
CCDC126, CTTNBP2, PAXIP1-DT, ZNF655, MIR590, SEMA3C, WEE2, GTF2IP4, MIR4651, ZNF786, TRIL, ABCB5, BLACE, ABCA13, MAGI2-AS2, GUSB, SEPTIN14, LINC02587, MIR591, ST7-AS2, TSPAN33, LOC221946, LOC101927668, SDHAF3, CYP3A43,
RASA4CP, AP1S1, DENND2A, C1GALT1, H2AZ2, RELN, PVRIG, NYAP1, TRIM73, CDK14, HECW1, PER3P1, LOC730234, PRPS1L1, GTF2IRD2, PHF14, OR9A4, KCP, LOC100129603, MIR548T, LOC105375556, SLC25A40, AEBP1, CYP51A1-AS1, GIMAP1,
LHFPL3-AS2, LOC102724094, DLX5, CALU, MIR595, YWHAG, SNORA22B, MIR550A2, LOC102723885, BRI3, LOC105375512, SLC35B4, DLX6-AS1, KBTBD2, BRAT1, OR6W1P, LOC100506098, TMEM140, POLR2J3, EIF4H, STEAP2, TYW1, STAG3L2, VGF, COA1,
KLHL7-DT, ARPC1A, NDUFB2, CCM2, PCOLCE-AS1, MIR3914-2, CFAP144P1, ZC3HAV1L, TMEM248, MIR5707, ZNF804B, SLC29A4, DENND11, LAMTOR4, SNX13, TPST1, IKZF1, CPED1, CCL24, FAM221A, PMS2P5, KLRG2, PRKAR1B, SMO, ASL,
LOC105375483, LOC105375401, LOC100996437, DNAAF5, IRF5, IFT22, SH2B2, RADIL, HOXA6, MIR593, NUPR2, TCAF2P1, HILPDA, DLX6, SPDYE13, POLR2J4, LINC01003, LUZP6, MEPCE, KMT2C, CCL26, AGFG2, PPP1R17, STRA8, AKAP9,
NAPEPLD, SNORA15B-2, ZP3, ARHGEF35, ABCB1, DOCK4, RASA4B, SPMIP4, SAMD9L, LOC650226, SBDS, INMT-MINDY4, JAZF1-AS1, POT1-AS1, SLC26A5, LOC389602, PDGFA-DT, ACHE, NUP205, LOC101927746, MPLKIP, GPR22, PLEKHA8, OR2A1-AS1, HOXA11,
MYL7, TRAPPC14, MICALL2, CALCR, LOC101928861, MIR6874, CAPZA2, TAS2R60, VOPP1, WIPI2, OR2A7, MIR550B2, PMS2P3, HOXA13, FIGNL1, AKR1B10, ZNRF2, EGFR, LOC101927497, CLIP2, ZNF735, FABP5P3, NCF1B, FKBP9P1, MAGI2-AS3,
KRABD3, RSBN1L, PRSS59P, ZNF853, FZD1, MEST, AGR3, GGCT, TMEM139, UPP1, LINC00265, ABCB4, WNT2, TES, ZC3HAV1, MIR1302-6, GIMAP1-GIMAP5, HOXA3, BAIAP2L1, LHFPL3-AS1, GPNMB, LRWD1, ELAPOR2, COMETT, LRCH4,
LOC102723672, SNHG15, ABHD11, AQP1, EIF3B, SEPTIN7, CYP51A1, TFEC, MIR1200, MIR548O, TMEM168, ZDHHC4, NFE2L3, MNX1, CRPPA-AS1, DBF4, CCDC146, MIR4468, FKBP6, KLF14, HTR5A-AS1, ACTR3B, LOC105375115, CHCHD3, INTS1,
GALNTL5, ZFAND2A, OR6V1, HTR5A, PRKAR2B, UNCX, SND1, LOC101928605, MYO1G, GIGYF1, MIR5090, LOC101927243, MKLN1, NUP42, GSAP, LOC100996249, CAV1, NCF1C, PSMG3, EPHA1, PRKRIP1, STEAP1, COG5, C7orf25, GNAT3,
LOC401324, NAMPT, KRIT1, RPL19P12, LINC01446, MIR3609, MIR339, GAL3ST4, RASA4, ZNF746, SEMA3E, LINC00244, TRIM74, PMS2CL, COPG2, TMEM196, SPDYE6, PLXNA4, SEMA3D, TBL2, KPNA7, ARHGEF34P, MKRN1, MIR183, ZNF679,
BICDL3P, TRIP6, GRIFIN, LINC02860, UMAD1, NDUFA5, PGAM2, MIR6509, FASTK, PRR15, TFR2, TAS2R38, PRSS58, MGAM2, MRPS17, SPDYE2, FAM131B, LOC101927378, RUNDC3B, CCDC136, ARL4A, LRRC4, YAE1, PNPLA8, GET4,
SBDSP1, ZNF775, POMZP3, CREB5, MIR3146, CLDN15, SP4, BBS9, EPHA1-AS1, GIMAP5, PRSS1, ST7, LOC105375304, ATXN7L1, LINC01393, AGBL3, GNAI1, WDR86, TMEM270, SND1-IT1, CASTOR2, RBAK, LOC101927000, STK17A, ASZ1,
OR2A5, MIR4283-1, MIR6837, MIR671, ST7-OT4, HOXA9, RINT1, MIR3943, DDX56, MIR3907, EPDR1, ING3, LMOD2, LOC285889, ZNF398, LRRC61, ATP5MF, MIR589, SUGCT, LINC00513, SNORA5B, STAG3, LOC102724738, MIR335, DPY19L1P1,
CEP41, LOC644794, TMEM60, TSGA13, SVOPL, FSCN3, YKT6, DGKI, MGAM, HOXA10-HOXA9, SPAM1, LOC105375297, ANKMY2, ANLN, ZAN, INMT, PDK4, ZSCAN25, PAXIP1-AS2, MIR4284, ZBED8L, ZNF727, SNX10, ANKRD61, LOC100131257,
BMPER, GPR146, ZNF479, MIR4655, RSPH10B2, MUC12, PDIA4, NOS3, SCRN1, FOXK1, AOC1, METTL27, ITGB8, CPA5, ZYX, NEUROD6, ZNF277, PSMG3-AS1, SLC26A3, ARHGEF5, ZNF107, TMEM106B, CYREN, WIPF3, PON2,
TCAF1, CLEC2L, ADCYAP1R1, CYP3A5, LOC100507642, CYP2W1, KDM7A, AZGP1P1, ADAM22, FMC1, COX19, PTPN12, DGKB, VPS41, GPR37, ATP6V0E2-AS1, SPMIP7, LHFPL3, HPVC1, RAB19, FLJ40288, RNF216, DOCK4-AS1, CHST12, GJC3,
LOC641746, ZNF789, CYP3A7-CYP3A51P, BUD31, MIR4649, DRC11L, CPVL, HIBADH, SLC13A4, STEAP2-AS1, ELFN1-AS1, AMZ1, STEAP4, PSPH, DPY19L1, NSUN5P1, LOC100287834, LOC101927269, PRRT4, KCND2, GIMAP2, PDGFA, ADCK2, ELFN1, ZNRF2P2,
PPP1R9A, MIR96, MATCAP2, MOXD2P, LOC401312, NPC1L1, DTX2, LOC407835, FZD9, ZNF716, TPK1, MRPS24, MACC1, MAD1L1, AUTS2, SAMTOR, LOC101927630, OR2F1, RPL13AP17, RSPH10B, LOC100507507, ZNF212, IFT56, KCTD7, LOC102724484,
HOXA4, RHBDD2, PMS2P7, MIR6133, HOXA-AS3, MIR93, SPDYE7P, LINC03043, CAMK2B, XRCC2, GNB2, OPN1SW, RBAK-RBAKDN, KEL, SFRP4, FMC1-LUC7L2, TAS2R5, SDK1, CRHR2, LAT2, LOC100130849, DPY19L1P2, OR9A2, SCARNA28, MGC72080,
C7orf57, GATAD1, HIP1, POLM, MIR1183, STAG3L5P-PVRIG2P-PILRB, GPR85, MIR148A, POR, PMPCB, MIR548F4, ACTB, POLR2J2, MIR196B, LDB3, ZC3HC1, SLC13A1, PRSS37, TWIST1, MAFK, DYNC1I1, DNAJC30, IMMP2L, TOMM7, LOC100128885,
OR2A42, NUDCD3, CASTOR3P, VKORC1L1, SNORA25B, OR10AC1, HUS1, LOC101927914, ZNF273, LOC101926963, NME8, RNF133, OR2A20P, SYPL1, ABCF2, STAG3L3, IGF2BP3, PKD1L1-AS1, MIR29A, STMP1, CASP2, GLI3, RHEB, LOC100996654, SEC61G,
ZNF783, ARF5, URGCP-MRPS24, LOC100506725, PPP1R35, AGMO, CROT, CRCP, ST7-AS1, COBL, FAM3C, GTF2IRD1P1, HBP1, TAS2R40, LOC101927391, EXOC4, LOC102725191, EVX1, LOC100240728, LOC728743, LOC101927769, CLK2P1, LOC101927446, MNX1-AS1, FASTKD4,
INTS4P2, LOC102723427, LOC401320, CDK6, PTPRZ1, BET1, PSMC2, STARD3NL, TMED4, LRRC17, PON1, LINC00972, SHH, LINC01022, NRF1, BLVRA, ZNRF2P1, CUL1, CPA4, ALKBH4, LIMK1, CDK13, SPDYE2B, TBX20, MESTIT1,
GTF2I, MIR3683, TBXAS1, LOC100506682, MIR6892, IMPDH1, SEPTIN7P2, EPO, ATP5MF-PTCD1, ZNF713, CASD1, RNF32, LFNG, CCT6A, NPY, LOC101928333, MTRNR2L6, KMT2E-AS1, LUC7L2, HNRNPA2B1, CPSF4, GTF2IRD1, NUB1, MRPL32, FOXP2,
HOXA10-AS, BCAP29, SNORA5C, BAZ1B, TRA2A, GRM3, MET, NDUFB2-AS1, MRPS33, CRYGN, HOXA10, HOTAIRM1, SGCE, PTN, LOC154761, UBN2, GTPBP10, PRKAG2, PMS2P1, SUN3, EZH2, GSTK1, CLDN3, LINC01004, GARS1,
TMEM225B, MCM7, TMEM209, LEP, IGFBP1, TMEM176A, ZNF815P, SRRT, INTS15, SSMEM1, DPP6, LINC01005, PON3, THSD7A, AIMP2, FBXL13, YWHAEP1, VSTM2A-OT1, CALN1, ZCWPW1, HOXA7, RPS2P32, ASNS, LINC02888, GARIN1B,
LRRN3, PILRB, SNORD151, NPVF, SERPINE1, NRCAM, SLC25A13, MIR490, DNAH11, PTPRN2, LINC-PINT, REPIN1, LOC100128317, TPI1P2, CCT6A3P, LINC01162, MKLN1-AS, SPDYE10, DNAJB9, OSBPL3, MIR3654, STYXL1, SP8, ERV3-1, TMEM229A,
TNPO3, MIR106B, MIR4653, LOC442497, FLNC, PRKAG2-AS1, ATG9B, LOC100506937, HOTTIP, LOC101409256, SNORA80D, MGC27345, LOC105375429, NSUN5P2, POLR1F, LINC01000, LOC101926943, BHLHA15, POU6F2, DPY19L2P4, BUD23, FAM133B, HRAT17, ASB4, HEPACAM2,
TCAF2, RNF216P1, LOC100506497, PMS2P4, DMTF1, MIR4650-1, MDH2, POM121, LOC101930085, SMARCD3, EGFR-AS1, AGR2, STK31, FBXL18, DLD, MIR3147, DNAJC2, LOC100133091, MIR489, ELN, CHCHD2, HECW1-IT1, TTYH3, LOC101927181, INHBA,
LOC105375545, SNORA22C, PUS7, MIR29B1, MIR653, CYP3A4, MIR4467, SEPTIN7-DT, PVRIG2P, POT1, ZNF890P, UBE2H, MINDY4, TAC1, ORAI2, FGL2, TRPV6, CACNA2D1, OR2A14, CHLSN, MIR6875, NUDT1, ASB10, CBLL1, HYAL6P,
FIS1, CDK5, LOC101927974, CPA1, RAPGEF5, PIP, LINC01392, SOFU1, DPY19L2P3, PURB, PPIA, MDFIC, SUN1, GHRHR, MIR4650-2, NAT16, MIR4285, AKR1B15, SPDYE5, FKBP14, ZKSCAN5, KIAA0087, THAP5, FKBP9, RNF148,
LOC105369146, DAGLB, CREB3L2, AGK, GPC2, SLC4A2, SRPK2, MUC3A, OR2A25, LOC100287704, IGFBP3, LOC541473, SPACDR, LINC02903, TRRAP, CDCA7L, RPA3, ELMO1, ZNF282, GTF2IP7, NPSR1-AS1, CCZ1B, EN2, MRM2, SRI,
KLHDC10, CDHR3, IFRD1, LOC100129148, DDC, ACTL6B, CARD11, VIPR2, IQUB, RCC1L, AOAH-IT1, WDR86-AS1, LOC101928807, POM121L12, MIR5692A1, LOC100506585, DUS4L, TAS2R3, LSM5, ELDR, CADPS2, ZSCAN21, TAS2R39, INSIG1, RP9,
ASB15, LOC441242, PAPOLB, MTPN, MIR182, MIR6132, TRIM24, MOSPD3, CLDN12, GNGT1, NT5C3A, MLXIPL, MTERF1, ZNF736, POM121C, ZKSCAN1, AASS, EPHB6, MALSU1, AMPH, LOC101927356, AKR1B1, RBM28, NPSR1, LOC100101148,
ZBED10P, CHRM2, TMEM178B, WASL, RNF32-DT, KDELR2, ERV3-1-ZNF117, FAM180A, LOC101927870, CCDC71L, FAM185A, TECPR1, MUC17, METTL2B, CD36, RBM48, FAM185BP, EPHB4, JAZF1, OR2A12, MACC1-AS1, TFPI2, FDPSP2, LINC00996, AHCYL2,
RNF216-IT1, OCM, LOC100130705, LINC00174, HERPUD2, WDR91, SAP25, MBLAC1, SNORA9, SNORA5A, TAF6, PMS2, LINC01449, TMEM120A, CPA2, AOAH, PDAP1, ZNF92, AGAP3, LOC541472, PHKG1, GIMAP6, FAM133DP, ZNF467, OCM2,
PMS2P9, SNORA20B, SNORD65C, MEOX2, LOC101928700, KLHL7, FAM220A, PPP1R3A, ESYT2, PRSS3P2, GRID2IP, FSCN1, ABCB8, SNORD93, LOC101928283, GNA12, MTURN, ASIC3, LOC401357, FBXO24, MIR153-2, HOXA11-AS, COL26A1, TSPAN13, LINC00957,
RABGEF1P1, PHTF2, LOC101928168, STAG3L1, MIR5692A2, DKFZp434L192, VSTM2A, LINC01176, ZNHIT1, CNPY4, RARRES2, SNHG26, EVX1-AS, LOC349160, SAMD9, TFAMP1, SPDYE3, SSBP1, LMBR1, LOC100130880, VWDE, ATP6V1F, CDC14C, ZMIZ2, ST7-OT3,
PAX4, AVL9, HIPK2, GHET1, TAX1BP1, LINC01445, TARP, LOC155060, FEZF1-AS1, LMTK2, EFCAB10, OR2A9P, GCC1, ATP6V0E2, OR2A2, MMD2, CYTH3, HGF, TYW1B, TNS3, ANKRD7, KDM7A-DT, LOC102724434, PSMA2, ZNF800,
TMEM213, LOC100506178, SRRM3, STEAP1B, PKD1L1, LOC101928401, AZGP1, DBNL, CTAGE6, EIF2AK1, MIR6839, SNORA15, CLDN4, HOXA-AS2, ZNF862, CYCS, GNG11, GRB10, CBX3, LINC03011, TEX47, APTR, TAS2R4, SNORA114, SMIM30,
UFSP1, MIR550A3, MIR4652, GIMAP7, LOC101928012, DPY19L2P2, UBE2D4, CFTR, PIK3CG, ZNF394, PLOD3, OGDH, LOC100289561, TSPAN12, TRIM50, CNTNAP2, SNORD165, PTCD1, LINC02902, INHBA-AS1, SMURF1, GLCCI1, SKAP2, GUSBP10, ADCY1,
ADAP1, PEG10, AHR, SLC26A4, RPL23P8, CHPF2, MIR592, LINC01007, NCF1, MIR4657, DPY19L2P1, LOC102724555, AP5Z1, COL1A2, MOGAT3, ARMC10, LINC01450, TRIM56, SPDYE15, SUMF2, DDC-AS1, STX1A, GSDME, OR6B1, VWC2,
TP53TG1, SMKR1, PARP12, MIR6840, ICA1, LINC00689, MIR3666, BCL7B, NOD1, UPK3BL1, PCOLCE, TSC22D4, ETV1, TMEM176B, AKR1D1, HDAC9, CTAGE4, MIR3914-1, GRM8, NCAPG2, CNOT4, CLEC5A, ZNF425, LOC101927811, RABGEF1,
ITPRID1, MIR6836, GALNT17, LINC01372, WNT16, PDE1C, PALS2, CAV2, LOC100507468, LAMB4, CLCN1, C7orf33, HYCC1, GBX1, LOC100505938, CHN2, LOC101927021, GCK, LINC01447, POP7, ORC5, TMEM184A, VPS50, RNU6-2, BPGM,
ELMO1-AS1, ZNF12, MIR129-1, LOC101928782, POU6F2-AS1, ZPBP, RBAKDN, TMBIM7P, SLC12A9, OR2F2, TNRC18, SEM1, ZNF117, LINC00525, SEMA3A, HOXA1, GTF2IP23, GIMAP4, MAGI2, TRPV5, MIR4283-2, HOXA2, LAMB1, LOC100506302, MIR4648,
FERD3L, CCZ1, SLC26A4-AS1, SCIN, LINC02476, RASA4DP, ATP6V0A4, SLC37A3, KMT2E, ACTR3C, ARPC1B, LOC100505921, STRIP2, GPER1, LINC01448, SNORA15B-1, TRG-AS1, OR2AE1, LOC105375218, LOC101927420, ZNF3, DYNC2I1, USP42, LOC101927550, HSPB1,
ZNF680, GPR141, CYP3A7, LOC730338, PILRA, GTF2IP1, LRRC72, LOC441204, RBM33, PAXIP1, CRPPA, LINC01287, PEX1, CFAP69, LANCL2, NIPSNAP2, IQCE, MIR4656, TRIM4, POLD2, SOSTDC1, NPTX2, NOM1, UBE3C, TSL,
POLR2J, ZNF316, ZNF733P, NSUN5, WEE2-AS1, AP4M1, LOC101928211, LOC646762, MYH16, NOBOX, RAMP3, LOC101928254, LSM8, STAG3L4, GIMAP8, RP9P, ZNF138, MIR550B1, NACAD, MIOS, PCLO, TAS2R41, COXFA4, ZNF767P, BZW2,
MIR5692C2, CUX1, TAS2R16, IL6, MIR6838, SPDYE8, MIR550A1, DNAJB6, BRAF, LOC101928618, LUARIS, LOC100630923, CTAGE8, CCT6A2P, MYL10, LOC101927354, SSPOP, ZNF722, LRRD1
